# FANCI

Organism: Homo sapiens
Source: Harmonizome dataset Pathway Commons Protein-Protein Interactions
Set type: interacting protein
Association: protein-protein associations from low-throughput or high-throughput protein-protein interaction data
Measurement: association by data aggregation

Fanconi anemia, complementation group I. The Fanconi anemia complementation group (FANC) currently includes FANCA, FANCB, FANCC, FANCD1 (also called BRCA2), FANCD2, FANCE, FANCF, FANCG, FANCI, FANCJ (also called BRIP1), FANCL, FANCM and FANCN (also called PALB2). The previously defined group FANCH is the same as FANCA. Fanconi anemia is a genetically heterogeneous recessive disorder characterized by cytogenetic instability, hypersensitivity to DNA crosslinking agents, increased chromosomal breakage, and defective DNA repair. The members of the Fanconi anemia complementation group do not share sequence similarity; they are related by their assembly into a common nuclear protein complex. This gene encodes the protein for complementation group I. Alternative splicing results in two transcript variants encoding different isoforms. [provided by RefSeq, Jul 2008] (NCBI Entrez Gene Database, 55215)

Genes (1377):
RPN2, IFIH1, PSMD3, EXOC4, COPG1, SNRPA1, KIF4A, PWP1, SLC1A5, ACBD5, TNFRSF1A, ARGLU1, CBS, RPL19, LIN28B, EIF3E, CDC16, RPL36, DPF2, PRKAG1, ERCC1, ATP6V1H, KPNA2, NCOR1, IPO9,
HNRNPC, CCNT1, CLPP, HNRNPA0, ESYT1, SEC61A1, GDI1, SLC25A4, BID, ATRX, CUL3, TUBA3E, G3BP2, SEC22B, LIMS2, DDX41, STK25, PTP4A3, UBD, U2SURP, BAG6, MAPK1, STUB1, DOCK5, PPP2R5C,
KDM1A, RHOT1, GTF3C5, WDR18, DDX17, RPS6KB2, CHEK1, SCYL2, CALM1, MDN1, ALDH1B1, SV2A, TRIP13, RNF17, NUP107, SPTAN1, GANAB, EXOC5, PLIN3, WDR33, EXOC3, FANCA, NUP37, RPS18, TOMM22,
DDX47, AQR, SHOC2, USP48, PTRH2, POLR2H, SF3A1, RAB6A, COPB2, INTS13, PRDX1, SREK1, SCCPDH, LDLRAP1, CNN2, TIMM10, PKM, YBX3, ANAPC2, FDFT1, ERAP1, PRKAA2, TAGLN2, PFKM, CAPZB,
WDR11, DDX1, PHB2, KIF5B, NDC80, RALA, ITPK1, UBB, POGZ, FANCB, DNAJC7, PLCD3, S100A11, SF3A2, USP39, PSMD13, RSU1, B3GAT3, MELK, SPEN, EBNA1BP2, POLR2B, DRG1, COPS7A, SNX5,
TUBGCP2, CUL2, GIGYF1, CPNE3, GYG1, RAB11A, FUS, MTA3, MAP2K3, WDR48, HACL2, UQCRC2, EZR, DNAJA4, UBE2M, EXOSC10, MAD1L1, SUGT1, CPSF3, MYH11, HAUS5, PDCD6, VPS51, IQGAP1, NUP205,
FAAP24, LMAN1, SH3PXD2A, TIMMDC1, VRK1, VAC14, TUBA1C, TAF15, ITGB1, UBN1, ELOC, MARS1, SLC25A21, TTK, RANBP2, MAP2K7, NIBAN2, CCNB1, IPO7, MVP, ACTR2, HES1, CCDC85C, HUWE1, SNUPN,
RALB, CHD3, PLLP, ANXA2, SHROOM3, RAB21, TRUB1, MYO1B, DYNC1LI2, TMED10, NR2F6, PPP2R1A, GTF3C2, LPCAT1, TMED2, DSP, CHD8, FAF2, GMPS, STXBP5, KMT2D, RPS13, ATP5PF, CCT2, TALDO1,
PSMC3, ANXA11, ITGA6, AURKA, POLN, RBBP4, AHNAK, CDKN2AIP, MVB12A, PARP4, HNRNPA2B1, SNRPE, EIF4A2, CSTF3, ATG7, SLC25A5, FAN1, SF3B1, PDXK, MAPK8, HSPA6, STIP1, MYO6, BAG2, SQOR,
EEF1A1, TNPO2, TIMM23, ACSL4, M6PR, HSPA4L, DDX3X, RBM45, RAB11B, MAST3, CCT8, HACD3, NDUFAF3, ANAPC7, SMARCA2, FASN, HSPA4, MAP3K6, GYS1, TSG101, ARFIP1, NDUFA13, ATP5PO, NUP155, MYO15B,
HYOU1, SSR4, SRPRB, PELO, UFL1, HNRNPR, COX15, DNAAF5, SUMO2, XPO1, SUPT16H, ERAL1, DHRS7B, YEATS4, LAGE3, CDK12, TRAFD1, COASY, HNRNPAB, NACC1, AUP1, CYFIP1, NUDCD1, HDAC2, CCT6A,
EIF2B4, RPS14, STAG2, NEK6, RPL23, SCAF8, PCYOX1, SRP19, AGL, CDIPT, RANBP1, ACTA2, RAD9A, TUFM, HIP1R, MAP7, C1QBP, CFL1, TRMT1L, MYO1F, VPS35, BLM, TM9SF2, ARID1A, RPL35,
POLD1, EEF1B2, SMC1A, LRRC1, SHPRH, PLEK2, REPS1, USP24, CD9, CLIC1, RAD51B, ELMO1, RPN1, SLC3A2, CLTCL1, LAP3, MLKL, DAD1, RPL29, ATXN10, TBL3, MYC, NUDT21, MYO18A, TNS2,
EXOSC6, MAGEE2, ATP2A2, EHMT1, POLR2E, CDK9, THOC1, RPL7A, PGRMC2, HSPA12A, DIDO1, ATP5MG, BAX, RBM4, SNRNP70, PAK4, CDC20, TUBB4B, ATM, VTA1, RACK1, PTBP1, GATAD2B, KIF2C, NONO,
ARHGEF1, LMNA, NACA, PAXIP1, LMO7, TPM3, RPL3, MINPP1, OSBPL8, HNRNPA3, PUM1, PIP4K2C, TMEM109, PCNA, LBR, NR2C2, RAD21, CAPG, XRCC5, ARHGAP1, SNRPA, RPL15, ARF5, PIK3R4, AIMP1,
GNB3, SMG1, ABHD12, RAD17, SNRPD1, TUBA1A, PTBP2, TMOD3, TMEM205, NUCLEOLIN, DARS1, XPO6, CEPT1, RPL26, UBE2S, YWHAE, TBL1XR1, ARF6, CASP3, RING1, NCOR2, TUBB2A, SSRP1, CAND1, DDX39B,
AIFM1, RAC1, FANCF, TMX1, EWSR1, HLA-A, EEF2, SERBP1, SUPV3L1, CWC15, SET, KIF27, SSR3, XPOT, ERCC6L, KNTC1, FAM162A, USP10, GNAS, SMN2, ARCN1, CYB5R3, CTNNB1, COPA, INTS6,
EPS8L2, RPL5, INTS12, RPL21, RPL4, RBM15, RBM10, PPIA, POLR2A, ORC3, HLTF, CPT2, KTI12, ERP44, EPRS1, ADAP1, ATG4B, ATP5MF, RPS27A, SRP9, HSPA8, PRKAB2, MED4, HEATR1, SEC31B,
ACADVL, GTPBP4, MYO1E, ECPAS, FYTTD1, TUBGCP3, PFKL, FAM186B, VPS36, RAD51D, GLMN, LRPPRC, TMPO, PURA, SLC25A6, MBD3, MED12L, SND1, ANPEP, GCN1, INTS1, RACGAP1, COX17, HLA-B, LARS1,
TELO2, RABL6, XPO5, RPS25, IMPDH2, POLR1C, AP1B1, CLPB, CUL4A, RPL12, VAT1, ASAH1, IQGAP3, HNRNPM, ZBTB7C, HSPD1, GID8, PIGS, FNTA, ANLN, NPM1, EHD1, CPSF7, COX4I1, BCAP31,
CNOT10, WIZ, BSG, RHOT2, CHD1L, EEF1G, RNF32-DT, FERMT1, PARVB, YBX1, BRD2, UBA5, TRIP12, AGK, MAD2L1, PUF60, KIFBP, PI4KA, BZW2, ADD3, NCAPG, HSPB1, WDR36, TRABD, U2AF2,
CLTA, AP1G1, STAT1, ALG1, COPS3, NDUFS7, SNRPB2, MSH6, FOXK1, WDR5, HTATSF1, GTF3C1, PPP2CB, SYNGR1, SLC25A33, TPX2, EIF3G, IPO4, COPS6, MORF4L1, UBL4A, RPS6, RANBP9, RB1CC1, BABAM1,
TOX4, PRKCA, FOXK2, ANKRD52, AP2B1, EIF2S3, UMPS, FAR2, IFRD2, BRIX1, CANX, SMC3, GEMIN4, RTCB, SYNCRIP, PITPNB, LGALS3, RBM14, AFG2B, ETF1, EFHD2, SEPTIN11, LENG9, POTEE, HAX1,
KANSL1, PDIA3, UBXN1, OSBP, SEC23A, XRCC6, LRRC47, ARF3, TUBB6, IRS4, HDLBP, HNRNPA1, PCNT, CHD4, UBA52, RAB5IF, SRSF3, GTF3C6, PHB1, CHMP2A, SLC25A1, GLUD1, VAMP3, SRRM2, FANCG,
RAD18, SMARCB1, CDC42EP1, GTF2I, RPS6KA4, MTREX, HSP90AA1, HADHA, ECT2, SERPINB1, WDR6, FSCN1, SEC23B, RALY, SNRPF, PRKDC, COX5A, SF3B3, ATXN2L, RAD1, FIG4, PRPF3, PCBP1, CYC1, CYTH3,
SAR1A, SMC4, FANCM, PPFIA1, TRAP1, NFIC, USP7, SHC1, ARHGAP8, SRP72, DOCK2, SEC24C, RPL8, NAA15, FEN1, SGTA, INTS8, PEX19, PGRMC1, ETV6, PMS1, ACIN1, PPP2CA, EXOC2, DDX42,
OLA1, DNM1L, TAF9, AKT1, GSPT1, PSMD11, MYBBP1A, ARF4, YWHAB, ZNF638, RPL23A, RUVBL1, COPB1, UBE2T, ETHE1, PTGES2, DIAPH1, AP3S1, ATRIP, LLGL2, RHBDD2, RARS1, TPD52, STAT3, PKP3,
VDAC1, EIF5B, SRP14, TXN, GTF3C3, DDX21, MAP3K15, ACSS2, TARS2, CDC5L, PPP2R1B, RAD23A, PHGDH, PUM2, RCOR1, SRP68, RPLP2, SPTLC1, PPIB, TUBB4A, KRAS, NELFB, SNRNP40, RFC5, ELOB,
PFKFB2, RFX1, FANCL, PDZD8, FANCE, RAB1B, TOMM70, CCT7, COG1, ARRB1, MICOS13, SSUH2, TNFAIP2, STAB1, RPL22, EPB41L2, NCAPD2, PRKAG2, GTF3C4, SLC25A3, CLTC, DMAP1, COPG2, CAMKK2, ACTN1,
USP1, WAPL, APP, MGME1, BRCA1, LONP1, GNE, BTAF1, SLC38A12, EIF4A3, EIF2S2, MAIP1, STAT2, TWF1, SLC16A1, METTL13, HLA-H, ZNG1F, DSTN, BAZ1A, HMGB1, STK24, RAF1, HAUS7, COX6C,
RPL17, ACTB, CLINT1, APBB1IP, DHX33, SERPINB6, RNF2, POLDIP2, LETM1, BUB1, FANCC, ZC3HC1, MAP2K4, CSK, FKBP8, CLASP1, CCDC124, PRH2, RAE1, TSPAN8, SLC25A18, TNPO1, PRPF8, RBMX, TUBA1B,
PARVA, WRNIP1, CHCHD3, DCTN1, ELAVL1, LASP1, NUDT4, CNOT3, PKN2, TAF12, ARAP1, SEC61B, HUS1, RPS19, CCT5, LUC7L2, MPP2, GOLGB1, SCP2, DOCK8, EXOC1, AKAP8, COPS2, PLA2G4A, RNF130,
RFX5, SPTBN1, PABPC1, BCL7C, HIC2, NDUFA8, CARD10, ROCK2, GPN1, ACSL3, RAB5C, GNA14, SF3B2, HSP90B1, RPA1, VKORC1, G6PD, EIF2D, CNOT1, COXFA4, BABAM2, RIF1, GPS2, GCDH, EHD4,
HADHB, TECR, NTPCR, SFPQ, DHCR7, LYPLAL1, LRRC59, NDUFA5, RAD50, ST13P4, SLC25A10, PABPN1, ZBTB32, SSR1, ABCF1, UCK2, HELLS, SF3A3, RPSA, YWHAZ, OBSL1, PRPF40A, ARF1, CYTH2, RFC3,
RPL7, PAK1, SFXN4, BCLAF1, MYL6, ACSL5, SDHA, VCP, PARP1, SMARCA5, COPS4, TLN2, DTYMK, MED16, EDC4, FANCD2, KHDRBS1, ESYT2, DNAJB11, PDS5A, TUBB3, PICALM, COG4, UPF1, SUMO1,
CKAP5, ASPH, RPS27, SMARCE1, IRAK1, TLN1, TCP1, PDLIM7, DDOST, SCO2, DCTN2, TRRAP, SMARCC2, BRD4, GSTK1, PPM1G, CTTN, ERLIN2, NRG1, RBM17, RRAS, CNNM3, ATR, DNAJC11, SART1,
CPSF4, COPZ1, TOPBP1, CDH1, ATP5PB, CHERP, GPA33, GAPDH, PSMC4, NIPBL, MTA2, NET1, CPSF2, AFG2A, EPB41L3, TNFRSF1B, RPS7, EIF3L, TTC39B, RAB10, RPL18, XRN2, RBM7, EIF4G2, MX1,
SLC7A5, SDF4, TARDBP, UBA1, SMARCAD1, LTN1, KNL1, MYL12B, PTER, STARD10, SLC37A4, RCC2, ATP5F1A, ATP1A1, TANC2, NR2F2, SRPK1, ARHGDIB, PPP6R3, RHEB, ALYREF, DHX15, ORC2, HSP90AB1, PSMD2,
LIMS1, XRCC2, ATP1B3, CNOT12, TFRC, ZW10, ANAPC1, DHX8, ADRM1, SRRM1, NUP93, KRTCAP2, MPND, NEDD4, MYH9, DHRS7, HSD17B12, DNM2, ACACA, EPHX1, VIM, UNC45A, SLC25A13, PLRG1, LMAN2,
RANGAP1, RPL6, NAT10, NCKAP1, SRSF6, ENO1, TUBB, NFKB2, IMMT, ATP2B1, DDX23, CAD, SMCHD1, STIM2, GTPBP1, C3, TRIM28, FNTB, AP3B1, DOCK1, GNL2, TAF5L, CCT3, NUDC, PRCC,
MSN, SENP3, MMS19, DDX39A, STOML2, MAPK14, SIRT7, STT3A, RBBP7, SNAPC4, SLC25A22, AGR2, LAMP1, ELP1, PNKD, RPL24, ABCF3, SNX2, CLN3, DDB1, PYGB, VPS33A, PSMC1, TTC1, BUB1B,
DDX6, RBM39, TP53I3, SARNP, UBQLN1, SMC2, KIF21A, DNAJA2, MAGED1, PDCD6IP, TBC1D4, PMS2, ILK, PNN, OXSR1, ACTR1A, POLE, PRPF6, ZC3H15, FAR1, SACM1L, PSMC6, CYTH1, EIF2S1, TRIM21,
MAPK3, SFXN1, YY1, SEC61A2, MARK2, NSUN5, PSMD1, RAB14, CDC27, RPLP1, EIF3B, TIMM50, STAG1, NOLC1, NSDHL, SLC39A7, DDX46, OSGEP, DIAPH3, YLPM1, SLC25A19, UCHL5, RAB7A, SKP1, MARCKSL1,
EMD, TIAL1, GATAD2A, AURKB, PPP2R5E, PAICS, ACTL6A, ITGB4, RCN2, ATP5F1D, IARS1, FHOD1, SRSF5, SGPL1, UBC, EXOC7, API5, PRKAA1, HSPBP1, DPM1, SF3B4, NADSYN1, CLN6, ANXA7, VDAC2,
CPT1A, RIOK1, CNOT9, TUBA4A, DDX19A, UBE2Q1, TSC22D1, LRWD1, HNRNPH1, NUP153, CDK1, UQCRC1, PCBP2, FLNC, PSMD6, C11orf58, NUF2, NBN, WDR3, NUP85, GEMIN6, SYMPK, MAP2K2, BAIAP2L1, NIPSNAP2,
PSMC5, USP36, DDX19B, RUVBL2, NPEPPS, MYO1C, CDC73, HIGD1A, PFKP, RPS28, SNW1, SQSTM1, MATR3, HIRA, GULP1, PCF11, LRRC40, XPO7, PPM1D, SRSF1, ADD1, MAT2A, MTA1, RPA2, SLC25A12,
UPF2, RFC4, SIGMAR1, ST13, RPL27, SLC25A24, SEPTIN9, SCAMP3, EIF3I, MAP3K5, CAPZA2, HSDL2, KPNA1, PELP1, PWP2, RAB5B, VSNL1, HNRNPU, FAF1, KLC4, SNX12, ATP5F1C, PSMD12, VASP, DEPDC7,
HDAC1, ADNP, DHX9, TIMM13, SRSF7, SETX, G3BP1, BRD8, CTNNA1, RAVER1, ARFGEF2, ZNF326, SEPTIN2, HNRNPF, NSF, BZW1, AIP, NOMO3, RPL13, ABCE1, SRP54, HSPA5, CPSF1, RPS3, CTNND1,
RPS4X, MORF4L2, LAS1L, LZTR1, PLEC, TPD52L2, PPP6C, AGPS, USO1, DDX5, KPNB1, CSE1L, FUBP1, MLH1, IQGAP2, SYNJ2BP, HBS1L, HNRNPD, PSTPIP2, POLR3E, HNRNPDL, SMARCD1, TPT1, EPCAM, MRE11,
CCT4, PTPN9, PRPS2, ATP6V1B2, EIF3H, SLC25A11, ARHGEF2, BRF2, NCAPH, CHP1, ACOT8, LDHA, FAAP100, THOC2, TUBGCP4, RPS3A, MACF1, MYH14, SIN3A, NAP1L1, RXRB, IPO5, DYNC1LI1, TMEM33, ILF2,
NDUFAF4, VAPA, KIF11, SEH1L, SMARCC1, ELF2, DNAJA1, HSD17B4, UBE2N, PLK1, BCAS2, MAGED2, DYNC1I2, AFG3L2, COG6, SLC2A1, RAC2, ARL8A, THAP1, RPL31, EEFSEC, YTHDC2, MYL6B, NELFCD, RFC2,
COPS8, DUSP23, CHCHD6, CCDC22, TUBG1, IK, CDC23, UBE2C, SNRNP200, ATP5MK, RBBP5, UTP18, AKAP8L, VPS33B, HM13, BRD7, INTS3, CYB5B, CAPZA1, GNPAT, ZNF568, COPS7B, COPS5, STRN3, EIF4A1,
ATAD3A, CDK3, ENAH, PSMC2, PTBP3, CUL1, PBRM1, TUBB1, MTHFD2, POLR3D, ACTG1, TNPO3, NF1, ZMPSTE24, RPLP0, PHLDB1, MED12, CHMP4B, FLNB, CLP1, PGAM1, ILF3, HELQ, PRP4K, DDX20,
CCDC47, LGALS4, FLNA, HNRNPK, SEPTIN7, SDF2L1, BUB3, CES2, SRSF11, GSDME, KDELR2, MLF2, SNAPIN, EPPK1, EFTUD2, THRAP3, NIPSNAP1, FIP1L1, SFI1, MSH2, SRSF4, ABCD3, ATP5PD, UBE2O, DYNC1H1,
DNAJC13, DNAJB1, RAD51C, TKFC, TPR, TAOK1, RAN, TP53, MLLT11, NDUFS3, BPNT1, RFT1, PRPF19, U2AF1, ACP1, SNRPD3, HSPH1, TUBB2B, CHD7, SRSF2, ARL1, MROH1, SCRIB, PPP1CA, CLPX,
PLS1, TMOD2

Link: http://www.ncbi.nlm.nih.gov/gene/55215
